# X-linked recessive disease

Organism: Homo sapiens
Source: Rat Genome Database disease ontology annotations
Evidence codes: IAGP association of genotype and phenotype

A X-linked monogenic disease that has material basis in recessive inheritance.

Genes annotated directly (4):
- GATA1 (GATA binding protein 1): IAGP from ClinVar PMID:25741868
- POU3F4 (POU class 3 homeobox 4): IAGP from ClinVar PMID:35982127
- HUWE1 (HECT, UBA and WWE domain containing E3 ubiquitin protein ligase 1): IAGP from ClinVar PMID:25741868
- USP9X (ubiquitin specific peptidase 9 X-linked): IAGP from ClinVar PMID:25741868

Further genes annotated to more specific terms (259):
ABCB7, ABCD1, ACOX1, ACSBG1, ACVRL1, AFF2, AIFM1, AKAP6, ALAS2, ALDH16A1, ALG13, AMER1, AMMECR1, ANOS1, AP1S2, AR, ARHGEF6, ARHGEF9, ARSL, ARX, ATN1, ATP11C, ATP2B3, ATP6AP1, ATP6AP2,
ATP7A, AVPR2, BAZ1A, BCORL1, BGN, BRWD3, BTK, C3, C5, CACNA1A, CACNA1C, CACNA1F, CAD, CASK, CC2D2A, CCDC22, CCL2, CD4, CD40, CD40LG, CDKL5, CFAP47, CFAP96, CFB, CFP,
CHD2, CHRDL1, CLCN4, CLCN5, CLDN16, CLDN19, COL11A1, COMMD8, CT55, CTSS, CUL4B, CYBA, CYBB, CYP1B1, DAG1, DCLRE1B, DDX3X, DKC1, DLG3, DMD, DOCK8, DOK7, EBP, EDA, EIF2S3,
ELANE, ELF4, EMD, F2, F8, F9, FANCB, FASLG, FCGR2A, FGD1, FGF16, FHL1, FKBP1A, FLNA, FOXP3, FRMD7, FRMPD4, FTSJ1, FZD4, GABRB3, GDNF, GJB2, GJC2, GPC3, GPC4,
HCFC1, HCN1, HDAC8, HLA-DQA1, HMOX1, HNRNPU, HPRT1, HS6ST2, IFNG, IFNL4, IGSF1, IKBKG, IL10, IL1RAPL1, IL2RG, INPP5B, IQSEC2, IRS4, ITGA7, ITPA, KCNA2, KCNQ2, KDM5C, KIF4A, KLHL15,
KMT2D, L1CAM, LAGE3, LAS1L, LMAN1, LMNA, LOC109610631, LTBP2, MAGT1, MAOA, MAP3K7, MBTPS2, MCFD2, MCTS1, MECP2, MED12, MEST, MID1, MID2, MMP10, MMP2, MMP9, MSN, MTHFR, NDP,
NDUFA1, NDUFB11, NFIX, NHSL2, NOS1, NR0B1, NRXN2, NSDHL, NYX, OCRL, OFD1, OPN1LW, OPN1MW, OTC, PACS2, PAK3, PCDH19, PEX13, PEX26, PEX5, PGK1, PHF6, PHF8, PHKA1, PHKA2,
PIGA, PIK3R1, PKD1, PLA2G6, PLAT, PLCB1, PLP1, POF1B, POLA1, POSTN, POT1, PQBP1, PRPS1, PTEN, PWWP3B, RAB33A, RAB39B, RAG1, RBBP7, REPS2, RETSAT, RPGR, RPL10, RS1, RTEL1,
RTL9, SALL1, SASH3, SCN1A, SCN1B, SCN8A, SET, SFTPA2, SH2D1A, SH3KBP1, SLC16A2, SLC25A12, SLC9A7, SMS, SOD2, SPAST, SSR4, ST3GAL3, STAG2, STS, STX1B, STXBP1, SUN1, SYNJ1, SYP,
TAF1, TAFAZZIN, TBC1D24, TERT, TEX11, TFPI, TGFB1, THOC2, TIMP1, TIMP2, TLR7, TLR8, TRAPPC2, TSPAN12, TSPAN7, TSR2, TUBB3, UBA1, UBE2NL, UFSP2, USP27X, UTRN, VMA21, VWF, WAS,
WASHC4, WIPF1, WNK3, WRN, WWOX, XDH, XIAP, ZC4H2, ZIC3

Identifier: DOID:0080012
Synonyms: X-linked recessive inheritance
Parent terms: is a X-linked monogenic disease
Child terms with annotated genes: Barth syndrome (3); X-linked sideroblastic anemia with ataxia (1); Aland Island eye disease (1); Allan-Herndon-Dudley syndrome (1); blue cone monochromacy (2); Borjeson-Forssman-Lehmann syndrome (1); Dent disease (3); X-linked myopathy with excessive autophagy (1); congenital nonspherocytic hemolytic anemia 9 (1); visceral heterotaxy 1 (1); congenital disorder of glycosylation type IIr (1); X-linked severe combined immunodeficiency (1); CD40 ligand deficiency (3); sideroblastic anemia 1 (1); Kennedy's disease (2); Renpenning syndrome (1); MASA syndrome (3); Simpson-Golabi-Behmel syndrome type 1 (5); X-linked chondrodysplasia punctata 1 (3); megalocornea (10); Ritscher-Schinzel syndrome 2 (2); Brunner syndrome (1); X-linked lymphoproliferative syndrome 1 (1); X-linked lymphoproliferative syndrome 2 (1); X-linked juvenile retinoschisis 1 (1); syndromic X-linked intellectual disability 5 (2); MEHMO syndrome (1); syndromic X-linked intellectual disability Snyder type (1); Prieto syndrome (1); syndromic X-linked intellectual disability Claes-Jensen type (3); syndromic X-linked intellectual disability Turner type (1); syndromic X-linked intellectual disability Siderius type (1); Wilson-Turner syndrome (2); Wieacker-Wolff syndrome (1); Norrie disease (3); isolated growth hormone deficiency type III (1); Holoprosencephaly 13, X-linked (1); immunodeficiency 98 (2); immunodeficiency 102 (1); immunodeficiency 118 (1); X-linked spermatogenic failure 9 (1); X-linked dyskeratosis congenita (5); X-linked spermatogenic failure 2 (1); X-linked chronic granulomatous disease (3); X-linked Emery-Dreifuss muscular dystrophy 1 (3); X-linked Emery-Dreifuss muscular dystrophy 6 (2); X-linked spermatogenic failure 7 (1); X-linked congenital hydrocephalus (1); multiple congenital anomalies-hypotonia-seizures syndrome 2 (1); X-linked adrenal hypoplasia congenita (1); developmental and epileptic encephalopathy 8 (1); syndromic X-linked mental retardation 35 (1); Galloway-Mowat syndrome 2 (1); X-linked immunodeficiency with magnesium defect, Epstein-Barr virus infection, and neoplasia (1); Simpson-Golabi-Behmel syndrome type 2 (1); X-linked recessive hypophosphatemic rickets (1); X-linked spondyloepiphyseal dysplasia tarda (1); developmental and epileptic encephalopathy 1 (29); congenital disorder of glycosylation Iy (1); X-linked chronic idiopathic intestinal pseudo-obstruction (1)
